2-dehydropantoate 2-reductase activity
Candida tropicalis MYA-3404, Gene Ontology annotations

Catalysis of the reaction: (R)-pantoate + NADP+ = 2-dehydropantoate + H+ + NADPH.

Identifier: GO:0008677
Parent terms: is a oxidoreductase activity, acting on the CH-OH group of donors, NAD or NADP as acceptor
Aspect: molecular function
Evidence codes: IEA electronic annotation

Genes annotated directly (2):
- CTRG_04278 (uncharacterized protein): enables, IEA
- CTRG_06122 (2-dehydropantoate 2-reductase): enables, IEA
